# resistance to chemicals: decreased (parnafungin)

Organism: Candida albicans SC5314
Source: Candida Genome Database phenotype annotations

Genes whose perturbation gives this phenotype (10):
- CAALFM_C206230WA (cleavage polyadenylation factor subunit): null, heterozygous diploid, competitive growth PMID:19623926
- CAALFM_C303260WA (cleavage polyadenylation factor subunit): null, heterozygous diploid, competitive growth PMID:19623926
- CAALFM_C303840CA (cleavage polyadenylation factor subunit): null, heterozygous diploid, competitive growth PMID:19623926
- CAALFM_C401650CA (cleavage polyadenylation factor subunit): null, heterozygous diploid, competitive growth PMID:19623926
- CAALFM_C402430WA (cleavage/polyadenylation factor CFT1): null, heterozygous diploid, competitive growth PMID:19623926
- CAALFM_C502480WA (cleavage polyadenylation factor subunit): null, heterozygous diploid, competitive growth PMID:19623926
- CAALFM_C601920CA (uncharacterized protein): null, heterozygous diploid, competitive growth PMID:19623926
- CAALFM_C700250CA (uncharacterized protein): null, heterozygous diploid, competitive growth PMID:19623926
- CAALFM_C700780WA (RNA-processing protein): null, heterozygous diploid, competitive growth PMID:19623926
- YTH1 (cleavage polyadenylation factor RNA-binding subunit): null, heterozygous diploid, competitive growth PMID:19623926

Parent terms: is a resistance to chemicals: decreased
